MP_ABNORMAL_CHROMOSOME_NUMBER
Mus musculus, MSigDB 2026.2.Mm, Mammalian Phenotype Ontology

chromosome count is other than the expected diploid chromosome number

Exact source: MP:0004023

Members (76):
- Anp32b (acidic nuclear phosphoprotein 32 family member B)
- Apc (APC, WNT signaling pathway regulator)
- Atad5 (ATPase family, AAA domain containing 5)
- Aurka (aurora kinase A)
- Aurkb (aurora kinase B)
- Brca1 (breast cancer 1, early onset)
- Btrc (beta-transducin repeat containing protein)
- Bub1 (BUB1, mitotic checkpoint serine/threonine kinase)
- Bub1b (BUB1B, mitotic checkpoint serine/threonine kinase)
- Bub3 (BUB3 mitotic checkpoint protein)
- Ccp110 (centriolar coiled coil protein 110)
- Cdc20 (cell division cycle 20)
- Cdc25a (cell division cycle 25A)
- Cdkn1a (cyclin dependent kinase inhibitor 1A)
- Cenpa (centromere protein A)
- Cep135 (centrosomal protein 135)
- Cep57 (centrosomal protein 57)
- Cep63 (centrosomal protein 63)
- Chek2 (checkpoint kinase 2)
- Col1a1 (collagen, type I, alpha 1)
- Ddx11 (DEAD/H box helicase 11)
- Dido1 (death inducer-obliterator 1)
- Dna2 (DNA replication helicase/nuclease 2)
- Dot1l (DOT1 like histone lysine methyltransferase)
- Ercc1 (excision repair cross-complementing rodent repair deficiency, complementation group 1)
- Ercc6l (excision repair cross-complementing rodent repair deficiency complementation group 6 like)
- Fan1 (FANCD2/FANCI-associated nuclease 1)
- Fancf (Fanconi anemia, complementation group F)
- Fen1 (flap structure specific endonuclease 1)
- Fus (fused in sarcoma)
- Gadd45a (growth arrest and DNA-damage-inducible 45 alpha)
- Gata1 (GATA binding protein 1)
- H3f3b (H3.3 histone B)
- Hdac8 (histone deacetylase 8)
- Hells (helicase, lymphoid specific)
- Hormad1 (HORMA domain containing 1)
- Katnb1 (katanin p80 (WD40-containing) subunit B 1)
- Klf14 (Kruppel-like transcription factor 14)
- Lats2 (large tumor suppressor 2)
- Lmna (lamin A)
- Mad1l1 (MAD1 mitotic arrest deficient 1-like 1)
- Mad2l1 (MAD2 mitotic arrest deficient-like 1)
- Mad2l1bp (MAD2L1 binding protein)
- Map9 (microtubule-associated protein 9)
- Mbd1 (methyl-CpG binding domain protein 1)
- Mcm8 (minichromosome maintenance 8 homologous recombination repair factor)
- Mcm9 (minichromosome maintenance 9 homologous recombination repair factor)
- Nek7 (NIMA (never in mitosis gene a)-related expressed kinase 7)
- Nipbl (NIPBL cohesin loading factor)
- Oga (O-GlcNAcase)
- Pds5b (PDS5 cohesin associated factor B)
- Pelo (pelota mRNA surveillance and ribosome rescue factor)
- Plk1 (polo like kinase 1)
- Plk3 (polo like kinase 3)
- Ptpn11 (protein tyrosine phosphatase, non-receptor type 11)
- Rae1 (ribonucleic acid export 1)
- Ranbp2 (RAN binding protein 2)
- Rb1 (RB transcriptional corepressor 1)
- Recql (RecQ protein-like)
- Sgo1 (shugoshin 1)
- Sirt1 (sirtuin 1)
- Sirt2 (sirtuin 2)
- Spast (spastin)
- Spi1 (Spi-1 proto-oncogene)
- Stag1 (STAG1 cohesin complex component)
- Tert (telomerase reverse transcriptase)
- Tm9sf5 (transmembrane 9 superfamily member 5)
- Top3b (topoisomerase (DNA) III beta)
- Topors (topoisomerase I binding, arginine/serine-rich)
- Tpx2 (TPX2, microtubule-associated)
- Trim24 (tripartite motif-containing 24)
- Trp53 (transformation related protein 53)
- Trp53bp1 (transformation related protein 53 binding protein 1)
- Trp63 (transformation related protein 63)
- Trp73 (transformation related protein 73)
- Usp44 (ubiquitin specific peptidase 44)
